RASBURICASE
Homo sapiens, DGIdb

Targets (5):
- CYB5R1 (cytochrome b5 reductase 1): PharmGKB
- CYB5R2 (cytochrome b5 reductase 2): PharmGKB
- CYB5R3 (cytochrome b5 reductase 3): PharmGKB
- CYB5R4 (cytochrome b5 reductase 4): PharmGKB
- G6PD (glucose-6-phosphate dehydrogenase): FDA, PharmGKB
